# abnormal skeletal muscle regeneration

Organism: Mus musculus
Source: Mouse Genome Informatics, Mammalian Phenotype annotations of single-gene genotypes

anomaly in the renewal, repair, and/or regrowth of skeletal muscle tissue following injury or disease

Genes whose perturbation gives this phenotype (4):
- Bex1 (brain expressed X-linked 1): Bex1<Gt(OST125186)Lex>/Bex1<Gt(OST125186)Lex> PMID:17884015
- Col6a3 (collagen, type VI, alpha 3): Col6a3<tm1Chu>/Col6a3<tm1Chu> PMID:23564457
- Dmd (dystrophin, muscular dystrophy): Dmd<mdx>/Dmd<mdx> PMID:26566673
- Synm (synemin, intermediate filament protein): Synm<tm1.1Ics>/Synm<tm1.1Ics> PMID:25179606

Further genes annotated to more specific terms (44):
Dysf, Elmo2, Foxk1, Lama2, Prmt7, Mamstr, Trim32, Pax7, Snhg15, Wfikkn2, Dcaf6, Myod1, Capn6, Mrln, Stim1, Myoz1, Cd163, Plau, Creb1, Fgf6, Naca, Ano5, Mbnl3, Dmpk, Ptgs2,
Popdc1, Pfkm, Gt(ROSA)26Sor, Ccl2, Lemd2, R3hdml, Cebpb, Barx2, Arhgap26, Tmem182, Wfikkn1, Sox15, Asnsd1, Gjd4, Ifng, Col15a1, Kdm6a, Foxj3, Mlx

Identifier: MP:0013237
Parent terms: is a abnormal muscle regeneration
Child terms with annotated genes: impaired skeletal muscle regeneration (26); enhanced skeletal muscle regeneration (14); delayed skeletal muscle regeneration (7)
